basal peduncular hypothalamus
Mus musculus (genes given as human orthologs), Harmonizome dataset Allen Brain Atlas Adult Mouse Brain Tissue Gene Expression Profiles

Set type: tissue
Association: gene-tissue associations by differential expression of gene across tissues
Measurement: gene expression by in situ hybridization

High expression (93):
JAG1, EPPIN-WFDC6, PITX2, PMCH, SLC12A4, HCRT, SHISA4, DPH2, ITGB6, GCGR, CFTR, GHRHR, FOXB1, VMO1, UGT1A4, CEP41, ADCYAP1, NUP155, IGF2, VWA1, ANKS6, SSTR1, CWC15, COPG1, FEZF1,
RHEBL1, WDR6, CDK20, ARHGAP6, TENT5A, CCDC78, CHAF1A, DHRS7C, VASH2, POLDIP3, NR5A1, C6orf15, IL40, RBL1, IL17F, MSRB2, MUC13, PCDHB3, ISL2, HDC, POLE3, RPN2, ICAM4, ARHGAP45, BHLHA15,
FBP2, SPON2, CNR2, BSX, DCPH1, RNASE10, CD200R1, TNFRSF17, TLR6, LAIR1, CABYR, IAPP, EAF2, BSPRY, SMAD2, RPA3, CHSY1, ADAMTS1, FAH, DUSP19, GABRP, TRHR, PKP3, NSG2, PAFAH2,
LDOC1, ART4, MYLK, LSAMP, ADRA2A, SLC16A10, UMPS, D2HGDH, GSTZ1, PLAGL1, JARID2, RNASE4, RPS23, CMTM7, FBLN1, TMBIM6, NFIL3, ITM2A

Low expression (188):
HAL GTSF1L CDK5 AMBP TERF2 SLX4IP ZNHIT2 CCDC169-SOHLH2 TMEM220 HNRNPR TMBIM4 TRIM8 RWDD3 INIP GAL3ST2 RASEF P3H2 UMODL1 HDX NPB HAAO EEF1AKMT2 IRF4 COX18 LY6G5C
CD207 RNF20 GMPPB BRSK2 CEL METTL4 PTGER3 TAF5L ARL11 CIP2A C3orf18 CACTIN TRMT61A MMP23B AKAP14 TSLIG3B CCNG2 CES5A CHST14 FAM91A1 RAB33B PGK2 SPPL2C FKTN RTP1
SLC12A1 CSTA MIA2 FCER1A GDF10 PTBP3 TRIM10 OR13J1 RAD51C ZNF341 LBR KCP TPPP2 C8G KRT35 LRRC8B PPP2R1B ZNF367 OTC ELAPOR2 R3HDML DTL C4orf17 UNC13D ZDHHC21
CTNNA2 SLC25A40 SFMBT2 YBX2 CRISP1 TXLNG OCA2 SMCO2 RAPGEF6 EQTN VRK1 IL12RB2 ARL4D POLH C16orf46 NXT2 ZC2HC1A ZNF780A GRAMD2A MTPAP SPRYD7 SNX31 TTC9B TRIM42 STARD3
ZNF800 TEDC1 ACBD5 BUD13 PUM1 CTRB2 AOC3 BPIFB2 PACSIN3 ABCG8 DDX49 MXD1 ADRA1A CCDC121 OR4D5 KRT75 SGO1 PRKD1 ATP10A LAPTM4B GCFC2 UBE2E1 PLEKHG4 GIPR FOXK1
TRPV2 RBBP4 RNF4 PUS3 CMTM2 GPR180 TBC1D30 AK9 CLEC16A SPACA9 MTRFR LPP CEP152 SELENOI ARL13A LIF UBE2U PLAA MYCT1 TPRG1 CDK6 LDLRAD4 CA1 TBC1D9 RALGPS1
FOXN2 ZNF274 PRKD2 SERTAD1 INTU STYXL2 SNAP23 ANGPTL6 ALOXE3 AREL1 TWIST1 UBE2D2 CC2D1B ZBTB33 HYAL2 KCNK15 SHOC1 MCHR1 KLRD1 RO60 TMEM216 KDM5C SCFD1 INSC SIGLEC8
MAGEB5 DGKE NADK2 PLA2G4D PIK3CB POLI DEPDC1B GRPEL2 GUCY1A2 CSTF1 MPP7 FBXW9 TRAF3
